VENTX (VENT homeobox)
Homo sapiens, ChEA3 tissue library, endocrine glands

Content: genes co-expressed with the factor in samples of this tissue

Co-expressed genes (300):
CYP4F3, RP1-34L19.1, TAT, ESRRB, SLC28A2, CYP2C19, RPL5P34, KLB, AIPL1, SMIM31, MOGAT3, HNF4A, CFAP251, HMGN1P14, DMBT1L1, CTC-340A15.1, PLD5, UBTFL11, HTATSF1P1, STK31, B3GAT2, RPL31P11, BNIP3P28, TMPRSS12, RP11-217O12.1,
LMOD3, LPO, FGF23, CCDC38, RBM20, AARD, IL10, MYOG, RP11-43P5.1, RNF122, SLC3A1, BTN3A2, EEF1A1P31, RP11-680E19.1, DIS3L, STK33P1, PRRG3, CNKSR2, CNTD1, RP3-507I15.1, EIF1B, DNAJC28, RP11-111M22.2, NMUR1, HIF3A,
SPATA4, AC000367.1, ONECUT3, RAC1P2, RP3-499B10.3, GPR83, KCNJ15, RBFOX3, GPC2, TPM4P1, LYPD4, SCN11A, RP11-254A17.1, RPS6KA6, RP5-1198O20.5, AC007040.11, KAT7, ARL4A, MARCHF6, NPAP1, RP11-157G21.2, AL353898.1, KLRK1, MYADML, WIPF3,
KNL1, RPL23AP15, RPS3AP25, ZNF578, RP11-1113L8.6, LLNLF-187D8.1, NOG, SINHCAFP3, SLC25A48, RP11-2J18.1, NPFFR1, RP11-218E15.1, C3orf70, SLC2A4, APOOL, PCDHGA10, RBM22P2, SLC39A5, RP1-89D4.1, ZBTB8A, LRRC4C, CRIPT, SLA2, LINC03042, POU5F1B,
IL5RA, ARL4AP1, DDX4, EFHB, NPY, RP1-27O5.3, SEPTIN12, AL023875.1, SPRR2F, YWHAQP5, TBX6, FAM162B, GMFB, RP11-290O12.1, GYPE, ZNF302, RP11-134E15.2, POLR2F, RP11-592N21.1, DCAF4L2, AC006509.7, MLLT3, BMPR1B, DNAAF6, RASGEF1B,
RP11-113I24.1, EFNA5, GRIK1, TCL1B, MAEL, LDHAL6CP, ITPRIPL1, GPR35, RP13-93L13.2, H3P44, NCALD, AOX2P, RP11-44M6.3, ZIM3, PAX5, SPINK9, RPGRIP1, RP13-492C18.2, RP11-324H7.1, CPEB1, HEPACAM, CELF4, AC004692.5, MTND4P13, TLR7,
TBPL1, RP11-157F20.1, FLVCR1, FAHD2CP, NOX4, SLC7A14, CYP27C1, HHLA2, MTFMT, BUB1B, FAM124A, ST8SIA1, OTC, NPFF, RPS27L, RP11-416L21.1, RP11-462B18.1, CFAP92, UBBP2, GRM3, RP11-1029M24.1, GRIN2A, HS3ST3B1, SLC25A21, ADAMTS4,
TERB2, FGF8, SPIB, AC008686.1, SDHB, RP11-768G7.1, HYAL4, RPL7P58, RP11-159F24.2, FAM106A, RP11-254G11.1, RP11-302I18.1, DAW1, ZNF771, MTCO1P53, SNRNP25, KCNJ2, POU5F1, NAP1L1P3, LRRC74B, IL40, RPL5P27, GAPDHP66, PTGIR, NDUFB11,
LY6G5B, FTLP10, TEX11, LIPH, AC079922.2, RPL7P13, RP11-694O4.1, MTCO1P24, FRG1, GPR85, CDH8, DPPA3, AZU1, TRUB2, CTNNA3, ATP5MGL, COX4I1P1, HSPE1P9, CACNG2, P2RX7, AC104306.1, PSTK, NDUFB10P1, NPM1P39, RP11-38O23.4,
RPAIN, SVBP, FZD7, PDCD4, BUB1, SAMD7, BUB3P1, TNFSF13B, RPSAP48, NPM1P25, SCYL3, SENP7, UBE2N, RMND1, RPL21P71, GALR1, ARHGEF26, SOAT2, LYRM1, C10orf67, CD300LD, FTH1P20, RP11-764I5.1, AC073055.2, RPL23AP91,
EEF1A1P33, RP11-112N23.1, DPPA5, PET100, RPL5P11, CHRNE, RPS2P44, CHST5, CTC-278L1.1, RP11-484L7.1, RPSAP74, ACAN, VRK3, LPAR3, RP11-201K10.3, CEACAM22P, GYPA, RPS2P48, RP11-715J22.1, RPL35AP21, CTD-2666L21.3, AP000354.2, PPP5D1P, TPSG1, NACA3P,
CHMP4B, GTF2H5, AC006445.7, HAMP, ZNF26, WT1, GJD2, ST6GALNAC1, RP11-365F18.1, GDPGP1, SAG, ATP5F1EP2, ANP32BP3, ATP6V1C2, CMC1, CELA3B, SLC35G5, MEIOC, CEP41, USP8, ZNF688, AC092155.1, AC074019.2, PRR5-ARHGAP8, PIN4
